Organism: Homo sapiens
Source: miEAA, TransmiR Transcription factors precursor

microRNAs (161):
hsa-mir-145, hsa-mir-4506, hsa-mir-96, hsa-mir-6787, hsa-mir-5706, hsa-mir-186, hsa-mir-12132, hsa-mir-8075, hsa-mir-744, hsa-mir-4263, hsa-mir-559, hsa-mir-200c, hsa-mir-373, hsa-mir-10396a, hsa-mir-4260, hsa-mir-7843, hsa-mir-1266, hsa-mir-885, hsa-mir-153-1, hsa-mir-941-4, hsa-mir-4434, hsa-mir-3134, hsa-mir-140, hsa-mir-6777, hsa-mir-212,
hsa-mir-933, hsa-mir-425, hsa-mir-548k, hsa-mir-1302-2, hsa-mir-191, hsa-mir-6757, hsa-mir-6512, hsa-mir-3193, hsa-mir-4677, hsa-mir-100, hsa-mir-1293, hsa-mir-4503, hsa-mir-1825, hsa-mir-203a, hsa-mir-3688-2, hsa-mir-6844, hsa-mir-4320, hsa-mir-1224, hsa-mir-6870, hsa-mir-604, hsa-mir-941-2, hsa-mir-101-1, hsa-mir-5697, hsa-mir-3192, hsa-mir-27b,
hsa-mir-6861, hsa-mir-941-1, hsa-mir-6506, hsa-mir-7109, hsa-mir-34b, hsa-mir-33b, hsa-mir-3162, hsa-mir-10397, hsa-mir-335, hsa-mir-375, hsa-mir-6840, hsa-mir-2110, hsa-mir-1343, hsa-mir-26b, hsa-mir-6814, hsa-mir-200a, hsa-mir-6842, hsa-mir-5094, hsa-mir-7973-2, hsa-mir-4728, hsa-mir-1302-10, hsa-mir-6859-1, hsa-mir-938, hsa-mir-4667, hsa-mir-3648-2,
hsa-mir-3680-2, hsa-mir-12121, hsa-mir-3116-1, hsa-mir-320a, hsa-mir-372, hsa-mir-4756, hsa-mir-182, hsa-mir-4530, hsa-mir-15b, hsa-mir-12136, hsa-mir-339, hsa-mir-6859-3, hsa-mir-1238, hsa-mir-128-2, hsa-mir-548o-2, hsa-mir-1236, hsa-mir-548b, hsa-mir-107, hsa-mir-132, hsa-mir-2278, hsa-mir-4287, hsa-mir-6081, hsa-mir-3150a, hsa-mir-200b, hsa-mir-9898,
hsa-mir-3160-1, hsa-mir-3181, hsa-mir-8064, hsa-mir-5187, hsa-mir-7973-1, hsa-mir-7-3, hsa-mir-205, hsa-mir-6773, hsa-mir-1909, hsa-mir-3174, hsa-mir-371a, hsa-mir-1322, hsa-mir-429, hsa-mir-663a, hsa-mir-4664, hsa-mir-5009, hsa-mir-6889, hsa-mir-1302-11, hsa-mir-3150b, hsa-mir-4477b, hsa-mir-4639, hsa-mir-34a, hsa-mir-942, hsa-mir-6871, hsa-mir-34c,
hsa-mir-4724, hsa-mir-4437, hsa-mir-141, hsa-mir-4640, hsa-mir-1302-3, hsa-mir-5089, hsa-mir-3121, hsa-mir-5692c-2, hsa-mir-10400, hsa-mir-941-5, hsa-mir-4720, hsa-mir-608, hsa-mir-5093, hsa-mir-4427, hsa-mir-6072, hsa-mir-6882, hsa-mir-941-3, hsa-mir-4473, hsa-mir-148a, hsa-mir-24-1, hsa-mir-5004, hsa-mir-23b, hsa-mir-6836, hsa-mir-4784, hsa-mir-4795,
hsa-mir-3178, hsa-mir-4744, hsa-mir-4485, hsa-mir-5001, hsa-mir-6775, hsa-mir-3667, hsa-mir-7851, hsa-mir-4474, hsa-mir-183, hsa-mir-591, hsa-mir-6510

microRNA set: ZEB1
